Organism: Homo sapiens
Source: DSigDB
Evidence: approved drug, PubChem bioassay activity

Targets (1):
- CYP3A4 (cytochrome P450 family 3 subfamily A member 4): IC50 0.082 uM; IC50 0.35 uM

Compound: Posaconazole
